# integrin alpha8-beta1 complex

Organism: Homo sapiens
Source: Gene Ontology annotations
Aspect: cellular component
Evidence codes: TAS traceable author statement

An integrin complex that comprises one alpha8 subunit and one beta1 subunit.

Genes annotated directly (2):
- ITGA8 (integrin subunit alpha 8): part of, TAS PMID:21335239
- ITGB1 (integrin subunit beta 1): part of, TAS PMID:21335239

Identifier: GO:0034678
Synonyms: alpha8-beta1 integrin complex
Parent terms: is a integrin complex
